# Psoriatic arthropathy

Organism: Homo sapiens
Source: Enrichr library PheWeb 2019
Set type: genes mapped to variants associated with a trait
Resource: http://pheweb.sph.umich.edu/

Genes (15):
- PCDH18 (protocadherin 18)
- KCNS3 (potassium voltage-gated channel modifier subfamily S member 3)
- TADA1 (transcriptional adaptor 1)
- POU3F1 (POU class 3 homeobox 1)
- RYR3 (ryanodine receptor 3)
- SQOR (sulfide quinone oxidoreductase)
- MTHFD1L (methylenetetrahydrofolate dehydrogenase (NADP+ dependent) 1 like)
- OCM (oncomodulin)
- AKAP12 (A-kinase anchoring protein 12)
- TMEM182 (transmembrane protein 182)
- DMP1 (dentin matrix acidic phosphoprotein 1)
- RGMB (repulsive guidance molecule BMP co-receptor b)
- POGK (pogo transposable element derived with KRAB domain)
- FAM78B (family with sequence similarity 78 member B)
- USP42 (ubiquitin specific peptidase 42)
